Organism: Canis lupus familiaris
Source: Gene Ontology annotations
Aspect: molecular function
Evidence codes: IBA biological aspect of ancestor; IEA electronic annotation

Genes annotated directly (1):
- CYP21A2 (cytochrome P450c21): enables, IEA; IBA

GO term: steroid 21-monooxygenase activity
Catalysis of the reaction: A C(21) steroid + [reduced NADPH--hemoprotein reductase] + O2 = a 21-hydroxy-C(21)-steroid + [oxidized NADPH--hemoprotein reductase] + H2O.
Identifier: GO:0004509
Synonyms: steroid 21-hydroxylase activity
Parent terms: is a steroid hydroxylase activity; is a oxidoreductase activity, acting on paired donors, with incorporation or reduction of molecular oxygen, reduced flavin or flavoprotein as one donor, and incorporation of one atom of oxygen
Child terms with annotated genes: 17-hydroxyprogesterone 21-hydroxylase activity (1); progesterone 21-hydroxylase activity (1)
